GO term: positive regulation of supramolecular fiber organization
Species: Canis lupus familiaris
Database: Gene Ontology annotations
Description: Any process that activates or increases the frequency, rate or extent of supramolecular fiber organization.
Identifier: GO:1902905
Parent terms: is a positive regulation of cellular component organization; is a regulation of supramolecular fiber organization
Regulates: positively regulates supramolecular fiber organization
Child terms with annotated genes: positive regulation of actin filament depolymerization (8); positive regulation of actin filament polymerization (30); positive regulation of microtubule polymerization (18); positive regulation of microtubule depolymerization (3); positive regulation of actin filament bundle assembly (37); positive regulation of actin nucleation (6); positive regulation of sarcomere organization (3); positive regulation of amyloid fibril formation (2)
Aspect: biological process
Evidence codes: IEA electronic annotation

Genes annotated directly (3):
- EVL (Enah/Vasp-like): involved in, IEA
- FCHSD1 (FCH and double SH3 domains 1): involved in, IEA
- FCHSD2 (FCH and double SH3 domains 2): involved in, IEA

Further genes annotated to more specific terms (98):
- FERMT2 (FERM domain containing kindlin 2)
- NCKAP1 (NCK associated protein 1)
- PDE4DIP (phosphodiesterase 4D interacting protein)
- ARHGEF10L (Rho guanine nucleotide exchange factor 10 like)
- MTSS1 (MTSS I-BAR domain containing 1)
- PYCARD (PYD and CARD domain containing)
- SH3PXD2B (SH3 and PX domains 2B)
- LOC106558389 (profilin-1-like)
- SYNPO (synaptopodin)
- RGCC (regulator of cell cycle)
- LIMK1 (LIM domain kinase 1)
- LIMCH1 (LIM and calponin homology domains 1)
- STMN2 (stathmin 2)
- CKAP5 (cytoskeleton associated protein 5)
- CDC42EP4 (CDC42 effector protein 4)
- WASF1 (WASP family member 1)
- SNX9 (sorting nexin 9)
- LPAR1 (lysophosphatidic acid receptor 1)
- TESK1 (testis associated actin remodelling kinase 1)
- SPAST (spastin)
- SERPINF2 (serpin family F member 2)
- CTTN (cortactin)
- CRACD (capping protein inhibiting regulator of actin dynamics)
- WASF3 (WASP family member 3)
- CARMIL1 (capping protein regulator and myosin 1 linker 1)
- NAV3 (neuron navigator 3)
- PSRC1 (proline and serine rich coiled-coil 1)
- DRG1 (developmentally regulated GTP binding protein 1)
- CDC42EP2 (CDC42 effector protein 2)
- ACTN2 (actinin alpha 2)
- CDC42EP1 (CDC42 effector protein 1)
- EPHA1 (EPH receptor A1)
- CDC42EP5 (CDC42 effector protein 5)
- FES (FES proto-oncogene, tyrosine kinase)
- ARHGEF10 (Rho guanine nucleotide exchange factor 10)
- GIT1 (GIT ArfGAP 1)
- NCK2 (NCK adaptor protein 2)
- CFL2 (cofilin 2)
- TGFB3 (transforming growth factor beta 3)
- DCTN1 (dynactin subunit 1)
- PFN3 (profilin 3)
- USP8 (ubiquitin specific peptidase 8)
- BAIAP2L1 (BAR/IMD domain containing adaptor protein 2 like 1)
- PROX1 (prospero homeobox 1)
- SYNPO2 (synaptopodin 2)
- VIL1 (villin 1)
- LMOD1 (leiomodin 1)
- HSPA1A (heat shock protein 70)
- RHOC (ras homolog family member C)
- A0A8I3RV69
- LIMA1 (LIM domain and actin binding 1)
- PTK2B (protein tyrosine kinase 2 beta)
- A0A8I3NXL7
- RAPGEF3 (Rap guanine nucleotide exchange factor 3)
- A0A8I3N0P9
- PSEN1 (presenilin 1)
- NF2 (NF2, moesin-ezrin-radixin like (MERLIN) tumor suppressor)
- RPS3 (ribosomal protein S3)
- NUMA1 (nuclear mitotic apparatus protein 1)
- CLIP1 (CAP-Gly domain containing linker protein 1)
- BAIAP2L2 (BAR/IMD domain containing adaptor protein 2 like 2)
- SLAIN1 (SLAIN motif family member 1)
- MYOC (myocilin)
- F2RL1 (F2R like trypsin receptor 1)
- WHAMM (WASP homolog associated with actin, golgi membranes and microtubules)
- PRKCE (protein kinase C epsilon)
- WASF2 (WASP family member 2)
- PFN1 (profilin 1)
- CDC42EP3 (CDC42 effector protein 3)
- FER (FER tyrosine kinase)
- EDN1 (endothelin 1)
- CSF3 (colony stimulating factor 3)
- ALOX15 (arachidonate 15-lipoxygenase)
- A0A8I3P6S3
- BAIAP2 (BAR/IMD domain containing adaptor protein 2)
- PPM1E (protein phosphatase, Mg2+/Mn2+ dependent 1E)
- KATNB1 (katanin regulatory subunit B1)
- CCL21 (C-C motif chemokine ligand 21)
- PFN2 (profilin 2)
- ANKRD53 (ankyrin repeat domain 53)
- CDK5RAP2 (CDK5 regulatory subunit associated protein 2)
- LMOD2 (leiomodin 2)
- NCK1 (NCK adaptor protein 1)
- CCDC88A (coiled-coil domain containing 88A)
- PDXP (pyridoxal phosphatase)
- OCLN (occludin)
- BMP10 (bone morphogenetic protein 10)
- GPR65 (G protein-coupled receptor 65)
- PLEK (pleckstrin)
- FHOD1 (formin homology 2 domain containing 1)
- ABL1 (ABL proto-oncogene 1, non-receptor tyrosine kinase)
- SYNPO2L (synaptopodin 2 like)
- APOA1 (apolipoprotein A1)
- VASP (vasodilator stimulated phosphoprotein)
- SLAIN2 (SLAIN motif family member 2)
- LOC475831 (myomegalin-like)
- FHOD3 (formin homology 2 domain containing 3)
- CCL26 (C-C motif chemokine ligand 26)
